GO term: transcription initiation at mitochondrial promoter
Species: Rattus norvegicus
Database: Gene Ontology annotations
Description: A transcription initiation process that takes place at a promoter on the mitochondrial chromosome.
Identifier: GO:0006391
Synonyms: transcription initiation from mitochondrial promoter
Parent terms: is a mitochondrial RNA metabolic process; is a DNA-templated transcription initiation; part of mitochondrial transcription
Aspect: biological process
Evidence codes: IBA biological aspect of ancestor; IEA electronic annotation; ISO sequence orthology; ISS sequence or structural similarity

Genes annotated directly (4):
- Polrmt (RNA polymerase mitochondrial): involved in, IEA; ISO
- Tfam (transcription factor A, mitochondrial): involved in, ISS; IBA; IEA; ISO
- Tfb1m (transcription factor B1, mitochondrial): involved in, IBA
- Tfb2m (transcription factor B2, mitochondrial): involved in, ISS; IBA; IEA; ISO
